Factor: JUNB (JunB proto-oncogene, AP-1 transcription factor subunit) (part 4 of 6)
Species: Homo sapiens
Database: GTRD 20.06
Method: at least one ChIP-seq meta-cluster of the factor in the promoter, -1000 to +100 bp from the transcription start site

Bound genes, continued:
GPR55 SEC61G-DT EIF3J-DT NME7 RN7SL1 CDCA2 ADGRL2 MIR34C NKX3-1 UTP18 EDN1 FHL1P1 PRPF3 CHML SPIRE2 TNRC6C-AS1 AC104777.1 COG1 PPP3CA NSMF MAN1A1 PSMB4 TSNAXIP1 AC008147.1 SMUG1
ENSG00000279397 SNX12 AL358473.1 AC078929.1 DNAJC1 CEP41 ENSG00000233313 TMEM164 TNFRSF10D CARD10 GTF3A LYRM9 INTS6L-AS1 GTF3C5 TRIP12 ENSG00000226440 CENPX FBXO39 DENND2D SLC12A9-AS1 ENSG00000273654 TMSB4Y LYSMD1 GOLM1 NRP1
HMGN1 EML3 SPINT1 TRPC6P7 RNU7-70P AL670729.2 PRICKLE3 LACTB USP39 APAF1 RNA5SP458 RMDN3 POLRMT TMA7 OXCT1 RPS6KL1 AC022960.2 ENSG00000279140 CLK1 RN7SL237P ACSM1 SSR4P1 ENSG00000251685 ENSG00000242737 SAP18
RNA5SP496 TEN1 HSPA6 ARSB CR2 ALKBH6 ENSG00000280443 LIN9 ENSG00000279602 PPM1D AL158151.4 RFK AC007993.2 RN7SL51P RNU6-320P RWDD1 AKIP1 EVI2A TMEM39A INVS MIR3945 RNASEH2B HYAL4 AL451137.2 MICAL3
SEPTIN7P9 CMTR2 ZCCHC9 ARHGEF9 SETD6 PTPRE PBX1 CCND2 ZBP1 OR7E46P RNU7-20P ZMAT1 ENSG00000271741 ZNF680 DGCR8 PRR3 LINC01640 MIR376A1 LINC02360 CPT2 NUFIP1 PDE4B AC097480.1 TMEM25 SENP5
PTDSS1 RNU6-323P KLF10 ENSG00000226822 DNAH12 ENSG00000269014 TMEM165 STARD13-AS HPRT1 DYNLT1 GAPDHP74 PTPN1 ENSG00000238199 INTS14 MIR6853 TRAJ34 USP34-DT LGMN ENSG00000249888 LOC122539214 AC015936.2 LINC01204 RNU6-433P MT-CYB WDR24
CWC25 SCAT2 PI4KB ENSG00000283233 CAPN7 PDLIM2 ENSG00000226013 TGFB2 LGALS12 ENSG00000253114 MIR583 SLC10A2 PPP1R10 ZNF621 AC025437.3 ENSG00000220666 ID2-AS1 ENSG00000266959 ELANE ENSG00000257379 NKD1 ANKAR LINC01762 CERS6 PJVK
ZNF518A SNORD58A MRTFA-AS1 ENSG00000271611 ENSG00000255966 PRKACA TJP2 ID2 TRANK1 AKAP1-DT KDM4C TMEM42 KRT73 DDX1 GRK6 ZFYVE9 MARK3 AC015795.1 CLCA2 MED20 ATP1A1-AS1 RNVU1-3 TEN1-CDK3 HSPA2 PSMC4
TCP1 STK25 ENSG00000224080 CACNA1E ENSG00000260519 ARHGEF37 ASXL2 ENSG00000236107 MYO9B WDR27 ZNF670-ZNF695 RASSF8-AS1 RNU6-197P S100PBP HMGB1 PIGH LOC101929494 DECR2 ZC2HC1C AC005332.1 AC103724.3 LMBR1L AC124067.2 ENSG00000272180 ENSG00000264388
ETV5 EIF2B3 MIR3122 UBXN8 RPSAP74 ENSG00000246323 ALG1L9P RPL26P22 ERP27 CEPT1 TSTD1 STXBP5-AS1 MIR6508 MACROD1 KIF3A RAB39B BCAP31 AC006482.1 MIR548H2 AC090826.2 RNF183 AC087388.1 LAMB1 LUZP1 AC025370.1
CSN1S1 GCLM YIPF4 THBS3-AS1 ATP6V1H PRDX5 ZNF121 DCAF12 ENSG00000259899 ANKRD37 WDR74 SRGAP2C CCT4 LOXL1-AS1 SSC5D MCRS1 IFT122 SLC27A5 ZSCAN2 IMMT PIK3CA STXBP1 SSBP2 MIR151A TSC22D1
MIA3 AL136301.1 PPFIA2-AS1 VCL GUSB ENSG00000225779 ADARB1 NUDT9 CLPTM1L SIRT4 ENSG00000250091 ECI2 LOC124900179 SFR1 SOD2 CHRNA6 FCER1A ARHGAP24 CXCR1 SLC39A1 ABHD17A DUSP3 AIRIM MT-ND4L TBX15
LAG3 NSMCE4A TNFAIP3 ONECUT3 ENSG00000276431 ENSG00000225173 VPS28 ENSG00000267797 PLA2R1 GVQW3 POLR3H SERINC4 AC087521.3 MIR4662A ENSG00000276528 RAPGEF4 UBASH3B LINC02777 ARFIP2 ENSG00000255960 H4C3 APTX ZNF529 MIR3934 C1orf216
LINC01635 SNORD20 SNX25 EEIG2 AC117383.1 MICALL1 TBC1D3P7 SNRNP35 ENSG00000259500 TSNAX LINC01235 DERL3 SYS1 UBE2D3 FARSB ENSG00000233830 SNAP47 TH2LCRR INPP5F SLC44A4 ERF PRODHLP AP4M1 ENSG00000249071 NR2C1
OR2G1P CDC123 LRRK2 ENSG00000258633 ADD1 TMEM218 METTL22 PPP2R5B SH2D2A LARP4B JAK2 GADL1 MRPL33 TRAP1 LNPEP LINC01572 JAKMIP2 PAIP2 ALDH3A2 HPS4 ENSG00000272277 ENSG00000254255 HIF1A MACC1 GOPC
MAFA ENSG00000231579 NKRF COG4 ENSG00000256407 PLP2 AC078962.3 POU2F1 KLHDC7A RNASEK SUN3 ADGRF5 ARHGAP11A METTL16 MDH1B AC004817.3 DEGS1 TRAF2 COMMD3 ERC2 RPL24 MIR4270 ZBTB35 LINC00958 BOLA1
SEPTIN10 AL732437.1 ARID5A AL133467.2 CDRT15P3 ENSG00000251802 OGFOD2 CHTOP KIF9 IQSEC3 RFTN1 EGFR RGS19 ENSG00000258311 MAP3K12 STYXL1 UQCC5 AC004832.4 ENSG00000235497 ENSG00000217825 FAM76B CASC18 TBC1D31 ENSG00000244036 MAGOH
PACSIN3 OSCAR ENSG00000228323 LINC02577 ALG5 LPXN AC087289.5 ABCB6 GPATCH2 ENSG00000253695 NOX5 ENSG00000249049 MIR6782 CYLD EBF1 RBM3 ZNF155 TGM1 RN7SL2 AC005154.3 VPS41 MIMS1 ADAM17 GAR1-DT ITM2A
MARCHF4 RN7SKP134 HECW1 SLC22A5 FAM87A SKAP1 AC015819.2 EIF2B4 EGLN3 EXD1 LOC105370103 MINCR SPAG1 DDOST AC106739.1 ARHGEF1 AL158801.3 SP100 ZSCAN30 ENSG00000214439 CUL4B DMTF1-AS1 PYROXD1 GPR146 COL21A1
AP001172.1 ENSG00000248668 DNAH6 NR1D1 MT1M EPS8L2 SNORD58B B4GALT4 AC010761.5 AQP3 IQUB PHAF1 PDE11A ENSG00000283549 MXD1 HYI CCL2 ENSG00000124224 ENSG00000259763 LOC401703 PPP4R1 AL360270.3 LUC7L PSMB3 WIZ
FAM120C ISCU RPL21P18 SMG8 AKT3 LAMB4 BCAT2 COL1A1 INTS3 ENSG00000182621 NMRAL2P SLC46A3 CXXC1 PRPSAP2 DAPK2 CCDC87 ENSG00000255139 NDUFA11 VGF RNF38 R3HDM2 PIK3C2G BANP BROX CARD8-AS1
MRPL1 BISPR ENSG00000115239 ATL3 FGF7 SKIC3 PSMF1 ZDHHC13 ERC1 CYP2R1 ACAD8 AK6 DCBLD2 RIPK4 ENSG00000279426 TMEM14B HSPE1-MOB4 CAPZA1 AC034223.1 AL133445.2 RANBP2 AP5M1 TARS2 CROCCP3 CLASRP
RNA5SP223 RPL18P8 SLC30A9 IPO13 ENSG00000267334 PDCD4 CFAP418 SEC24D MED30 AC084125.3 ZMIZ2 CLCN5 RPL7P50 SP1 CTRB1 MROH2B SNORA9 AL645465.1 RPUSD3 ZKSCAN1 MBP RPL26P35 VSIG10 CSF1R IRAK1BP1
DSG1-AS1 TSPAN3 TRCR1 RNF144A ENSG00000259621 SLC51B ITSN2 ENSG00000256083 ZSCAN31 HOXC11 ZNF682 TBC1D30 LINC02426 TMX2 TIAM2 ENSG00000204685 LINC00632 MT-TW CLP1 PIH1D1 HSPA5-DT ANO8 RPS18P3 LBHD1 ENSG00000277427
DENND1C ENSG00000259195 BRPF3 AC022784.6 EZH2 MX1 MGAT5 NEURL1-AS1 SUDS3 KPNB1 YLPM1 ENSG00000253669 TMEM105 ENSG00000260493 CDK11B RSRP1 ENSG00000214533 ABCE1 PLS1 SLC52A2 ITGA7 F2RL1 LIG1 ENSG00000261242 ZNF517
FAM193B RBM12 LZTS2 AL353600.1 NAV2-AS3 STAT1 ST6GALNAC6 ENSG00000261832 LINC01480 AL669970.2 ENSG00000257477 PPP1R2 HSD17B6 TTLL12 AC026471.1 ISL1 SAMD4A ENSG00000237753 LINC01972 USP41P ENSG00000235045 SLC34A1 BMF ENSG00000158747 SATB2
ELAC2 P4HA3 FOCAD-AS1 BUD13-DT GSAP PPCS NUBP2 MIR4531 PITPNM2 AC009464.1 RNA5SP21 GEMIN8 ENSG00000240875 POLA1 NEFM SLC66A3 ENSG00000228512 FMC1 MT-TH HOXB3 LINC00112 ENSG00000237955 GID8 DDHD1 SDF2L1
MYH10 GPR19 ENSG00000254601 RN7SKP276 LOC102723690 GNL3L RAD51AP2 LOC124904242 RBL1 RNVU1-6 TAF5L ENSG00000229237 COX14 INKA2 RHEB GEM LINC01275 PDE6G CES2 SLC25A22 ENSG00000244649 STARD3NL SOWAHC HERC6 ENSG00000230185
LRRFIP1 PLCXD1 AC015802.4 ENSG00000273269 RN7SL3 CCDC80 RTF1 PDCD5 IL6 GET4 ENSG00000273784 ZNF597 CNOT11 DPYSL3 LRRC8C TRBD1 AC136475.5 BEND7 EPRS1 SPPL2A MYL6B-AS1 SEC14L2 MTND2P9 SLAMF6 AC114956.1
RPS10-NUDT3 ENSG00000261804 TCOF1 GPR176-DT DOK1 MCAM TMED4 NDUFC1 MARCHF10 B3GALT5 ZNF2 NFIC LINC00240 SELENOS ENSG00000279396 THRAP3 SULT1B1 BTBD9 YJU2 ENSG00000268758 ZNF473 PEX5 SLC13A4 UBE2Q2 CAMKK2
PPP2R2A COQ10B LINC01903 UBA2 LINC01391 AL021408.1 RNU4-9P KCTD3 HGSNAT DLEU2 BUD13 WDTC1 CALD1 ENSG00000258677 CALR AL358115.1 PMEL DAGLB CARS2 LOC101929657 TMEM41B HEXB ZNF205 GLDN TRAJ50
UGT1A7 FNTB OAS1 KDM2A GPAM SCO2 RAD1 ZNF385D LINC01393 TPD52L1 LINC01790 PPP2R1B PSMC3 DNAH11 ENSG00000231856 MLH1 IFFO1 C2CD5 MSH2 ENSG00000119812 AC090948.2 AC093503.1 ZNF33B CUL7 LINC00486
BBIP1 HMGA2 LOC124900460 ALDH5A1 DLEC1 CCDC61 ENSG00000257643 ENSG00000226441 DVL2 AL512488.1 LOC105370489 PGM2 NIBAN1 ADGRF3 SMAD7 RPAP2 MORN3 AGAP11 TXNDC2 MSH3 H2BC17 PLOD2 SAC3D1 DCP1A BRINP2
VWA8 MMP24OS RTL9 TNFAIP6 AL122008.1 NUDT21 MDFIC SAR1B CSF1 ENSG00000226536 POU2AF3 CHODL SLC1A4 SNX4 SCRG1 MTHFD1 AC005256.1 LPIN3 PCIF1 GNB1 ZNF610 AC084082.1 ZBTB45 ZNF280A C1S
PDPK1 THAP4 TIGD5 TNFRSF8 ELP2 IGFL2-AS1 AC239799.1 SMDT1 CHMP4A WBP11 AL513320.1 RN7SL817P CFAP184 PCGF3-AS1 RPL31P43 TMEM185A STK33 NME1 MRPS28 SPATA31G1 WBP2 CHMP7 SYPL1 FAM117A ENSG00000236939
AP5B1 CNPY4 PSMB1 ARPP21-AS1 INKA1 VPS26C SMIM7 ENSG00000234350 ELMOD2 CNPY1 ENOSF1 USP2 AC120024.1 FBXO11 DCTN5 AL590822.1 CDKN2A IGLV1-51 ENSG00000246095 ENSG00000271991 AL157413.1 CEP192P1 ZNF514 ZNF774 CRYGEP
MAGEF1 ZSCAN21 ABCC2 ENSG00000279631 GSDMD IER3 AC139887.1 S100Z ENSG00000264920 SEC24A ZFHX2 MIR6821 APEX2 RAP2B SPTAN1 CHCHD10 ENSG00000203706 LCP1 FBXL17 PPP1R27 MINDY1 CUL4A HEY1 NSMCE1 DPY30
LOC100507250 LINC00964 CAPS2 AC022201.2 EEF1E1 LINC02015 RNPC3 PRORSD1P SLC2A1-DT GABARAPL1 ENSG00000215067 GOLGA2 SUPT7L AC087501.1 ODAD4 OCEL1 KLHDC3 LINC01569 LOC101927708 PFDN5 NRXN2 ENSG00000272762 MBTPS1 ZNF726 TMEM242
TSEN34 ENSG00000278953 CDK6 ALPK1 MME ENSG00000253702 CTR9 PRNP RPL21P64 ENSG00000223724 ENSG00000246575 SNORD118 GNS ESYT2 ENSG00000233117 RPL34P18 ZNF605 AL132712.1 DPY19L4 CCNG2 EIF1AX ENSG00000229143 LANCL1 ENSG00000212127 TXNDC17
EMC8 NBPF19 SLC9C2 LINC00578 BHLHE41 LRRC7 CIAO1 ZNF385D-AS2 MYO1D LOC124901449 PSMB10 POMP ARHGAP5 AC008885.2 FAS MRPS33 BTG2 ENSG00000279862 CYP19A1 AC024267.3 TTLL6 CAST ENSG00000278986 ENSG00000268858 DDX18
SLC9A1 ENSG00000277563 ENSG00000213594 ADGRD1 ZNF408 PPP1R35 LRP1 ENSG00000272524 PAFAH1B1 H2AC21 CEP76 TSLP INTS12 TICAM1 RPS2P21 RNF113A SIX2 TRIM10 AC124944.1 GALK2 MTF2 AC009309.1 NMRK1 S1PR2 MIOS
TEX2 RPS19 BX284668.6 CNIH2 FLJ33534 ENSG00000258590 INO80B ACSL5 PTCD3 RPL12P12 CNBD2 AC100830.2 ENSG00000280122 AFF4 LRRC37A3 CLEC17A CD63-AS1 SCARB1 ENSG00000233387 CBR3-AS1 RAB44 NSUN5 RNF146 DSG3 MIR451B
ZNF524 UBAC2 LINC01920 ENSG00000231566 AGA UBXN4 ENSG00000271697 TRBV30 HAUS5-DT HPDL LOC105378482 COG5 RABL3 ANXA11 INO80D SERPINB5 MAIP1 PFN1 NMRAL1 BLTP3B-DT ITGB6 KIF1A CUTA RNU7-3P LINC01600
MTATP8P1 ISG20 TMEM191C NEK10 GPR39 SPAG17 MANSC1 ASXL1 RNU6-60P THBS3 NDC1 LINC00254 ENSG00000274086 PROB1 TSLIG3C ENSG00000279119 EPOR SNRNP27 PINLYP NR1D2 BASP1 KARS1 CCNT1 ENSG00000279164 EIF2AK4
CHMP4C RNA5SP282 AC108134.2 AC008035.1 CEP85 PANK1 ENSG00000250048 ENSG00000174840 LOC102546299 FBXL8 ENSG00000228261 C19orf33 FAM135A ZNF445 LINC00869 SASH1 HSD17B7 RASSF7 EPCAM CECR2 ENSG00000276680 CSGALNACT1-AS1 SLC44A3-AS1 SELENOM EMC4
RPL38 TMOD4 ENSG00000256514 ENSG00000280303 EP400 ANXA1 ATP6V1F SEC22C AC008507.2 GDA FURIN ENSG00000253698 GPKOW LOC101927769 TRIM27 ASB6 ILRUN AC008632.1 ADAT3 C5orf46 DHX9 AC023669.1 COL4A5 NPRL3 NDUFB1
SCAND1 ENSG00000228218 MCFD2 ZNF566 MAN2C1 GEMIN4 SOCS3 TRIM45 AC084018.2 LOC124903422 NEDD8-MDP1 RAD23B LINC02615 SMARCA4 ERCC8 REXO5 AC138466.1 AMOTL2 POLG-DT PIK3C2B ATG4C AP3M1 TM4SF1 RPL30P12 SAFB
ENSG00000244301 MAN1B1 ARSG TRAK2 LOC124903372 SSTR2 AL139035.1 MTND2P33 DDIAS LINC02104 ZFYVE28 FAM222A ENSG00000272772 ITIH4 RPL5P28 C3 RNU6-899P ENSG00000244573 CASZ1 ANXA7 SNORA3A AOPEP ITGB5 SEPTIN7 AC134349.1
CDCA4 CEP55 AGO2 CEP250 MAGI2-AS3 U2SURP-AS1 HELQ NOTCH4 NAA25 MIR3180-5 COX16 MTARC1 MIR4477A ENSG00000224616 ENSG00000237775 AC004241.4 DNAAF19 RASIP1 KEAP1 ZNF239 OTUD6B THSD7B M6PR MCF2L2P1 ERMP1
AC011815.1 SNHG11 ENSG00000264066 RN7SKP241 ENSG00000105793 CRB3 LYVE1 CDCP1 DIAPH3 ZNF85 PLAC8 TTC4 DTNA-AS1 RNVU1-2 UBR3 MYEF2 TMEM102 ENSG00000260742 FAM86C2P RPL21P12 MIRLET7A1HG RPL32 EPC1-AS1 LAMA2 LHFPL5
PARP4 TMEM109-DT REXO2 SF3B4 FIP1L1 AC138057.1 VIT ZNF473CR ISL2 NTRAS DDX55 VWA5A TOR1AIP1 AC135782.3 ATF1 SPIN4 DDX60L TMEM177 EXD3 NHS C1GALT1 ENSG00000274500 LINC03109 LINC01270 STT3B
DRC10 HDHD2 ENSG00000273137 HEXA SATB1 ZNF696 SLC16A9 LENG1 RN7SL418P ENSG00000259595 MRPS31P1 MIR1277 GYG1 ZXDA AC009495.3 LOC101927661 VPS50 GTF2H5 SFXN3 MRPL47 AC125494.1 INPP4A AP000864.1 H2BC4 ITGAM
WDR83OS CEP57L1 PTPN12 RNU6-1322P RC3H1-DT MMRN1 LIMK2 ZKSCAN8 CASTOR3P FHL3 MRPS26 ENSG00000233483 BAIAP2-DT TXLNB CHSY1 ZMAT2 ENSG00000258179 CLINT1 TOR3A ENSG00000260148 ENSG00000258457 MLH3 ERVE-5 ENSG00000203363 AL355075.4
KCNJ15 CDH18 CDRT4 ATP6V0D1 ATP6V0A1 CHSY3 RNU6-7 BMS1 ENSG00000279430 CFI SLC26A4 BIN1 LY9 LAMP5 PLLP MICOS10-DT FLII AGPS MFN1 LRCH2 NDUFAF3 TIPE1 MEOX1 AC008403.3 ID3
AMN1 PIK3CB AC018761.1 SERPINB13 FBLN7 TSC22D2 PDPR ZP3 ENSG00000272081 ENSG00000279684 CCL5 SLC60A1 AHCYL1 METTL25B CPSF2 LOC124904631 ENSG00000240216 SCYL3 LOC100420647 ANGPTL5 FTL RARB DSN1 VAMP5 SH2B2
CSTA KRT10-AS1 SULF1 ENSG00000243280 S100A8 ENSG00000279567 SH2D3C GATB TRMT44 NDEL1 TAB3 FANCD2OS ENSG00000259953 NAPSA ENSG00000235944 SHC4 ZNF180 ENSG00000254286 PHYHIP SPIN1 ENSG00000228350 MIR638 VIM TOMM22 GIMAP1
LINC02226 DOP1B ENSG00000244358 ENSG00000248288 OXSR1 NR3C2 TG ZNF475 LMBR1 PHF12 CDIPTOSP PAAF1 AC112220.2 CRLF2 SLEAR MCM3AP-AS1 AL161640.1 ZNF56P ZNF71 SLC71A3P ENSG00000273904 TK2 HS3ST1 ACTR6 LENG9
ENSG00000214900 FHL2 ENSG00000228432 LOC158434 ENSG00000235035 LRP5 AL118522.1 RPS2P5 C5orf22 GRIP1 LOC105369558 ENSG00000231920 ADAMTS3 SIK2 AMIGO3 GET3 ZNF575 FOSL1 SPDYA RSKR TRAF3IP2 LOC124900267 ENSG00000275625 STK3 MAP4K3-DT
CEP89 OR10G3 GOLGA7 AC099811.1 CACNA1B-AS2 NME6 ELK1 SHARPIN ENSG00000250522 SRSF10 EIF4G3 BRD9 RBM33-DT TOP1MT SGPP2 SMC2 PLD1 PDGFA CASP8 LOC124900193 ENSG00000279329 MIR4638 NSFL1C RASSF8 AKAP12
ENSG00000215905 TNPO2 ENDOG ITFG2 CEP20 ZNF284 RNU7-102P ENSG00000262583 PLEKHA4 VKORC1L1 URB1 ZNF319 ENSG00000245750 MEIS1 SORBS1 FKBP2 FAM124B SURF6 NUP35 MDM4 PDK3 DMD ARMCX5-GPRASP2 WDR64 EIF2B5
RNU5E-1 KLHL36 TRIM36 TENM2 RASSF6 SBNO1 ERCC2 RNU2-2 PTEN CDHR4 H2BC6 CGB7 ENSG00000225914 FASLG TWF2 SH3GLB1 FLJ30679 ENSG00000250629 ZC3H14 DDO LOC100421387 CLCF1 ENSG00000269859 BEND6 ENSG00000230515
BMERB1 LETM2 ZNF565 C20orf96 ENSG00000249494 EIF5A2 AC036214.2 AL136982.7 EIF2B2 SLC35F2 ZSCAN32 IRF2-DT MTMR7 TMC4 OR10J6P RHOD ENSG00000280298 CHMP4B PRPF19 ENSG00000251131 EZH1 AC016027.1 LUZP4P1 GDPD4 ARSK
ENSG00000251171 ENSG00000171570 AL449423.1 CCNF EAF1 DAAM1 AL589990.1 AC092941.2 BST2 AL031848.2 ERLN COIL LOC100130357 SUPV3L1 ACTL6A MTHFSD CLDN23 AC026316.2 AL356361.2 SBF2 ARHGAP19 TGDS CHD4 NUDT5 ZNF225
STX6 ENSG00000250938 MIR219A1 RN7SL454P LINC02831 GALNT18-AS1 RASA4 DNAJC9-AS1 ZMPSTE24 ENSG00000257808 UGT2B4 PPM1H RBM45 PRSS2 OGA APMAP NINL LOC124904890 ENTPD1-AS1 ENSG00000280140 GPR157 RNASEH1 ZNF433-AS1 FAT2 KCNK5
BRCA1 ADAMTS9-AS2 LINC02800 ENSG00000233891 TCTA FAM9A C22orf39 SH2D6 TUSC2 ENSG00000266304 EXO1 PACS1 AC005606.1 LINC01812 FGGY ATP13A2 RPS6KA4 SF3B5 DUSP11 TMEM198 DNASE2 GRAP2 DENND2C CLDN10-AS1 PTCD2
SERINC3 LOC105369308 KANK1 LINC01350 ENSG00000230098 GLI3 ENSG00000183586 TNFRSF19 COX6C BUD31 INCENP C5orf52 ENSG00000234695 RPL32P20 ZBTB14 IL4R SHLD1 SUGP2 CHD6 WWP1 SNORD114-1 ENSG00000233723 PDLIM3 ENSG00000270775 TCIM
LINC02093 ENSG00000278144 BRD10 LINC00667 ENSG00000267097 ENSG00000213488 MT-TS2 MMADHC ENSG00000257343 CPNE2 SERPINB10 GDAP1 TOMM40 RBBP7 NAA60 URGCP AC100835.1 SCAANT1 ENSG00000196951 FCSK C2 MSTO1 ENSG00000275613 INTS11 NEXN-AS1
LOC102467226 CLPTM1 ENSG00000223741 HIP1R TFEC RPL10P12 VCP CLEC2D SNHG29 SF3B6 PAM16 NMNAT2 KRABD4 GABARAPL2 AC011445.2 RNU7-74P AP002478.2 LINC01962 ATP6V0A4 CASP2 E2F3 AC092138.1 MT-RNR2 PSORS1C1 PYGB
RNFT1-DT RNU6-92P ENSG00000224321 MTX1 ATP6AP1 ENSG00000278972 LRRIQ3 CT69 SLC16A7 SERPINB2 TIPIN SNORD27 MIR99AHG AC009093.4 GALNT12 CWC27 HADHA HLA-DPB2 GNG11 ENSG00000270578 ENSG00000215483 KCNN4 COPS5 TSSC4 TFDP2
L3MBTL4 B3GAT3 HEPH WIPF1 TLE1 MOV10 ZNF17 GPAT3 POLR3B LINC02223 ZNF571 ASB1 ATPAF1 SLC9A7 ZNF875 DDX10 ENSG00000277444 ASB14 SORT1 CPEB2-DT ENSG00000267653 ENSG00000270902 ENSG00000250910 SNORA48 ENSG00000261045
PEX39 RETSAT BUB1B RNU6-520P IL36A TYRP1 PRECSIT IGSF22 AC008522.1 CCR4 SKIC2 CHST7 ENSG00000245330 ENSG00000256196 USP25 S100A7A WDR33 VXN JCHAIN ILF3-DT LINC01356 RAB37 RN7SKP192 MTHFR MEAK7
HEXA-AS1 RABGAP1 RAD9A GART CNRIP1 PTPN23 AREL1 TAFA2 KIF3C NWD1 ENSG00000242150 RIPOR1 LYPLA1 CCHCR1 AC063962.1 ACAT1 ZNF174 ENSG00000269961 EXOC3L1 AL034548.1 HOMEZ F7 FAM86KP ENSG00000249740 ENSG00000242162
AKIRIN2 ENSG00000246889 OBSL1 CCSER2 ENTPD3-AS1 ACSL6 GLIS1 MYCBP KDELR2 CREG2 FBXO27 BLVRB PPIAP46 EHMT2 LRRTM4-AS1 CCNA2 YY1AP1 SMAD3 RAP2A PIR NUDCD2 SYTL3 AC016831.1 GPHA2 PIGL
LINC01239 IMMP1L KRT80 DNAJC21 ENSG00000256721 CHD9NB PARD3 AC026401.1 RAB34 HSCB AC022726.2 HDIP1 RPUSD4 MIR7974 MIER3 ENSG00000253512 SLC39A10 MIR4757 SLC36A4 BCL2 AL450992.1 LMCD1 HACL1 CENPH ABRAXAS1
HSPG2 VTA1 MARCHF2 TNFRSF1A HPCAL1 AFF4-DT TM9SF4 USP32 AL360268.1 TTLL11-IT1 AP003419.2 AC018742.1 RNF26 COQ7 SATB2-AS1 YBEY RAB30 GPR107 ENSG00000242073 ARHGAP19-SLIT1 SLC25A16 TRAPPC5 TCFL5 RNF212 IDH3A
STKLD1 MSRA TSPAN7 MGST1 AC073842.2 AKAP19 SELENOF ZNF48 ENSG00000258711 ENSG00000271128 ST6GAL1 VDR AC026458.2 ENSG00000263063 ARMC2 LINC01565 MIR17HG CAT RNA5SP492 COA4 SEPTIN1 ATR NUP62CL MRPS17 C1orf52
TOLLIP EIF5A ENSG00000159216 BCAS3-AS1 CRY1 CALHM4 AL359258.2 ENSG00000281571 MIR3922 Metazoa_SRP ENSG00000261575 KDM6A AC026202.2 ENSG00000239969 ENSG00000279257 IRAG1 ENSG00000251682 IL19 ENSG00000144785 CENPS ENSG00000279539 DNAJA3 RN7SL442P AC111149.2 PPP2R2D
AC008438.2 ZNF429 GOT1-DT MPHOSPH8 MRPL48 CDCA4P3 ATXN7L3B LINC00862 MR1 AC005537.1 VPS13D TSPAN13 TBPL2 HSD17B11 DCAF16 PDXP ENSG00000264373 IGSF8 TRGVB CHRDL2 PITX1 MIR4258 GOLGA8M EVA1A-AS H2AC12
CDKL3 ENSG00000280671 CLEC9A GDI1 CTSB IL9R AC073896.4 LINC02709 NAPEPLD PRRX1 AL157396.1 CD44-DT ACTR3-AS1 ACTN4 IFT80 GZF1 FBXW7 MORN2 ZFP41 STARD6 UBE2F-SCLY UQCRC2 LACC1 HTR1D HTT
NEK8 ENSG00000234477 ENSG00000276418 CAPZA2 CFAP69 FHIT FBXO24 SH3BP4 UBE2D4 DNAH5 IFT43 GPRC5C RMI2 UTP14A ENSG00000249141 ENSG00000259242 KLK6 OXR1 RNU6-104P TPRG1 HIKESHI AC015849.3 BCAP29 MRPS16 PKD1
ENSG00000279803 AFG3L2 TMEM97P1 LRSAM1 FLVCR1 CYB561 TJAP1 ENSG00000235645 LINC02851 HNRNPH3 KDM2B LUC7L2 ROBO4 RILP ENSG00000242849 MSANTD3 RPS2 ICAM4-AS1 ZNG1E SNCG PHF23 APLF FAM86FP PAQR3 KCNJ16
SPMIP6 AKR1B1 SKIDA1 UBALD1 UBE4A ENSG00000176510 FXYD5 RNASEK-C17orf49 AADACP1 YTHDF1 C1orf174 DHTKD1 KRT19 LINC00161 AC008805.2 LOC124902280 LOC101927687 ENSG00000279576 PIPOX BMP1 SPTA1 ENSG00000205622 LINC01465 KIF3B UGT2B15
WDR62 UGT2B7 DCLK1 TRIM6 N4BP2L1 ENSG00000227556 HSPB6 RNU5F-1 PTGFR WDR18 LOC105375875 UBE2L6 ENSG00000280893 SEMA4D RNA5SP168 CAMTA2 CLTA TMEM175 ENSG00000269473 RNU4-75P ZBTB49 SLC31A1 SIL1 AKR1C4 LINC01787
BBS5 ADAT2 GPR17 ZPLD1 ENSG00000257221 ZDHHC4 ZNRF3 MIATNB SIMC1 ACTR1A ENSG00000249333 CBR3 ENSG00000258897 HELLS ENSG00000255104 RNU6-1110P FERMT1 ENSG00000237234 IRGQ HAUS6 TPI1P2 ENSG00000223768 RNU6-293P LMNB1-DT CCDC97
MYL6 ZNF540 CADM1 AC074286.1 SNORD55 RN7SL26P TCP11L1 SMPD4 ITSN1 ENSG00000226965 ENSG00000265118 MST1 NDUFB3 ENSG00000281741 NECTIN4 TRIM9 XRCC2 POPDC2 TRIM65 TMEM69 SPTY2D1 SLC35B1 PHACTR3 RNASEH2C WARS2-AS1
ZNF25-DT CDYL PRPF38A ENSG00000215296 AC023301.1 BMAL1 ENSG00000259115 EFCAB5 TRAV5 FBF1 ENSG00000272869 CLIC2 CREB1 NKILA HACD3 DNMT1 RPS28 LIPA VHL DMBX1 TMA16 AL021707.5 UBE2B ADGRG1 MICU2
SLC25A6 P2RY8 SLC39A12-AS1 LINC03140 TNFRSF21 ZDHHC15 PPEF1 ENSG00000234690 RAB11A PRPF4 FBXL20 RPL13A SMAD6 SLC38A11 ABCD1 ELOB SUMO1 CDR2L TMEM183A TRIM41 NUAK2 ZDHHC16 DPPA3P3 MAML2 VPS4B
GPR199P RPL13 FTO ENSG00000267332 AC021594.1 DANCR PLAA OR8D1 FBXO3 USP11 SDE2 RPF2 RNF225 CMIP SHISAL1 PRKAA1 TXK SMIM30 ENSG00000200084 LINC01210 RNU4-76P PON3 CREM ATP1A1 ENSG00000269580
ENSG00000276706 SAXO5 ARPC2 SULT1A2 ENSG00000253364 ZNF674 CENPK KRT13 LOC124904441 AFG2A ENSG00000278275 SLC25A28 C6orf132 NAP1L2 KATNA1 NAPA TXNDC16 ZHX2 RBM8A LINC02454 TPGS1 AL353708.1 ENSG00000236420 NAA40 LOC101927609
RAD54L RELCH RIPK1 RC3H2 CRPPA-AS1 AP001363.2 COX18 SESTD1 ZNF790 GBP6 CTBS AL137798.1 MSH6 SS18L2 RNA5SP334 CIZ1 ELOVL5 KDM1A AC009093.6 PICSAR ENSG00000163602 GSN ENSG00000254871 ENSG00000262633 ENSG00000236519
CCAR2 DRC12 NT5C3A AC011601.1 HCFC1R1 CCDC174 UBA6 HEATR5A-DT QTGAL RN7SL415P LINC01623 ENSG00000235181 SNX16 ZNF547 PRMT2 SYNJ2BP-COX16 PDCD6IP COA1 PEX10 ENSG00000237158 ENSG00000275227 ENSG00000256378 ENSG00000262691 ASAH1 ACTG1P14
AL683887.1 SMIM14-DT AC083880.1 KLHL26 MMP10 FILIP1 PPA1 TMEM97 SNX10-AS1 SLC9A5 RBM12B PNPT1 AL583722.1 ENSG00000263648 SNTB1 RNVU1-23 PHKA1 ENSG00000253395 HLA-Z AC105177.1 AC243571.2 GFOD2 C3orf86P USP3 MEF2A
CFTR PMEPA1 AC008897.2 PRSS30P MIR4289 FCRL4 LARP4 KAT2B RBIS ZNF563 C1GALT1C1L TMEM256 KBTBD6 RNU7-195P ZNF860 AL583803.1 MARCHF6 CYB5R5 SDCBP2 LOC101927993 ERH RPS12 DPH7 ZNF398 MCM5
TULP3 EGFLAM-AS4 REV1 MIEN1 RBM23 KLHL33 LINC01128 KPNA1 ENSG00000267120 PDZD7 LRCH3 NAP1L4 GOLT1B SFTA3 SNORD42B ENSG00000226756 ENSG00000262879 ENSG00000267261 EDF1 ENSG00000237436 GJB3 HEY2-AS1 AC008080.3 TMBIM6 RNU6-697P
ZNF709 ZFP62 HRCT1 SAMM50 AC006581.1 ITGA3 LOC101929106 NME2 MKI67 FAF2 SNHG5 MTCP1 RNA5SP162 FNBP4 ENSG00000244541 TRAJ38 ENSG00000254699 ENSG00000228750 ZNF324 MIR3611 TRD-AS1 AGFG1 AKAP1 ENSG00000251215 GOSR2
PMPCA CYP20A1 ZNF106 SRSF7 ENSG00000280046 CISH ENSG00000258955 ENSG00000262492 GARIN1B TLR5 BCL2L13 ZNF850-DT SNX14 SAMMSON STARD13 SNORD48 STRIP1 LOC107985213 ZFAND6 TINAGL1 SMIM10 CD70 ENSG00000260007 LINC02166 LINC01053
MED31 DCAF4 ZNF350 POU3F2 ITK ZBTB9 ENSG00000223984 PPP3R1 UNC5C AP000781.1 BCDIN3D-AS1 ENSG00000254554 AL512625.2 RPL17-C18orf32 AC068898.2 SPAST LINC01392 ANKRD33BP1 ENSG00000178082 PISD MTPN ENSG00000249084 AC120498.9 COPB2 MRFAP1L2
AC233280.1 MYLK AC026780.1 ENSG00000279407 ENSG00000248996 VN1R38P C19orf73 ZNF133 PPP1R12C PEX26 GSTM4 JADE1 LINC02530 LIMA1 ZDHHC14 ENSG00000273674 AC243960.1 ENSG00000229052 CSGALNACT1 ZNF687-AS1 GPHN AC244034.2 AL121612.1 SOX8 KLF17P2
ZNF140 SLC25A17 IPO8 ENSG00000258224 WNK4 C1QTNF7 RNU7-1 ENSG00000255443 KLK2 CLTC POLA2 NTRK2 AL049597.2 LOC105371430 PNKP SNORA11F ANTXRL IDE ZNRF1 LONRF1 MIR5091 ZBTB7B ENSG00000283156 FAM9B KANSL3
ENSG00000231150 AC084262.1 ENSG00000248275 MRPL24 CEP120 WDR90 ENSG00000226193 ENSG00000249293 GDPGP1 PLIN3 GCC1 SYNGR3 DMAC2L MRPL20-AS1 ENSG00000261884 AATF DGKA NUP133 ENSG00000255234 DDX39B-AS1 STK4 ENSG00000258887 SUPT5H CCDC102B MTCO1P12
ESAM-AS1 BPTF CHLSN C2orf15 ZNF461 ENSG00000283316 S1PR1 PRNCR1 ENSG00000269038 TES AC016738.1 USP22 HSPA4 SNX29 HRH1 AC107308.1 HGS C14orf93 PLCL2 ATP5MK FHAD1 RN7SL36P MYOT TLX3 SULT2B1
HSD17B2 ZNF892 ENSG00000260851 NT5DC4 RSPH14 INPP5D ATP6V1C1 REV3L FRS2 AC064836.2 TERC UTP20 SLC25A36 GALNT6 PLAAT4 AC008676.1 SHC3 ACTL10 ENSG00000279171 AC005837.4 MT-ND4 AC022034.4 MED7 APOBEC3B CCL16
HDAC8 ZHX3 RPL23AP7 PEX16 SRGAP1 MDN1 TACC2 TSNAX-DISC1 MAMLD1 RNVU1-2A TRIP13 ABCC12 TDRD7 DYNLRB1 UQCC1 NHSL2 ZNF250 SRM FYCO1 ZNF212 GON4L ITGB8 RN7SKP123 DHPS ITGB1
CCR7 GAS1RR ENSG00000278324 ENSG00000279344 RAB3IP PCCB SNRPD3 FMC1-LUC7L2 SLC25A26 ZBTB7A BCKDK TMPRSS15 RPS20P28 C1GALT1C1 LRRC46 CPSF7 SPIRE1 CEACAM19 EIF5 TXNRD2 FCHSD1 EIF4A1P7 AP1M1 JAG1 EDC3
AC017002.1 AC132872.2 SNORD15A ZNF267 MKLN1-AS AC024028.1 PDXDC2P-NPIPB14P ENSG00000249085 EGILA CEBPG EEF2KMT ENSG00000278914 EXOC3 GFI1 RPS27L DNAI3 PSMC1 CNIH1 RGS3 TBC1D20 ENSG00000236514 ENSG00000273189 WEE2P1 PRKCZ CHIT1
FCHO2 ENSG00000258493 ABCB10 ARMCX1 RRM2B ZNF763 TAF6L MECP2 RNU6-993P GANC LOC101928093 SEMA3A ENSG00000259641 AC114956.3 BLTP3B RRP8 USE1 DMAC1 LOC105376292 ARAP1-AS2 UQCC3 IFITM3 ZNF474 AC078777.1 R3HDM2-DT
ENSG00000248458 HAUS7 TRAJ19 COPS4 CIDECP1 ATG7 CHST11 UBE2R2 CLEC4OP MANCR ZNF256 METTL14-DT MPDU1 WHR1 ENSG00000260572 TRAC TMPRSS4 ENSG00000259378 DHX15 RIMKLA FASTKD2 LEMD2 DHX40 AC099508.1 MOSPD3
OR6N1 CTTNBP2 LRRC37B ENSG00000233797 ACACB KRT5 ALKBH2 AC245140.1 DENND1B ENSG00000279799 RNU4-49P SPARC ZNF304 ENTPD5 RHBDF2 LRPPRC ASB7 RNASE6 EFEMP2 FZD4-DT KAT7 ALKBH5 LAMP3 KATNBL1P5 AP001178.3
FERMT2 SPOCK2 BBS12 CXCL16 NSMAF ENSG00000253227 MMD ENSG00000273047 KMT2A ELP4 SNORD52 KRT14 RNF181 KRT15 AXIN2 ENSG00000273596 CLDN6 CYB5R3 SLC68A1 ENSG00000230570 SRBD1 UBA52 FMNL1 HK1 GTF2B
NEAT1 USP5 ATAD2B PDP2 COQ4 ABCA13 FOXA1 ZNF513 CEP135 ART5 EIF1AD SGMS1 TSTD2 PSMC3IP RPS5P5 F12 NUDT16-DT GPR160 CDH15 ATP11C BECN1 CLMN CD46 SUMO3 ENSG00000223653
PLEKHG4 TP53RK RUSC1-AS1 NEMP1 DPYD-AS2 FBXO32 LINC01671 SNHG16 MTX3 SIN3A USP34 NUP93-DT DMAP1 CFAP210 GAL3ST4 DDB1 PLBD1-AS1 RIN3 ATF3 MMP19 LGALS8 RAC2 TEAD3 SUPT6H BUD23
AC074029.3 RNU7-84P ME2 AC243585.1 USP9X MDH2 FNTA IL17B MCF2L2 HDHD5 MRPS25 ACBD7 NIPAL3 LRIG1 MAP2K2 ENSG00000237864 RNU4ATAC16P ACAT2 PPTC7 PLA2G15 AL513314.1 FRMD6 IKZF2 VPS8 ZFAND2B
ENSG00000225138 POLR3G ERI3 ENSG00000265799 BAZ1A COLGALT1 AC068473.5 CSK ENSG00000278773 GLUD1P2 ETFA LOC124902534 LRRC27 XIRP1 KCTD5 NKIRAS1 DBX2 POLR1F KCNE1 CRYGC ENSG00000253186 ENSG00000280212 RAB5C PNPLA8 AC005229.4
RIN1 SNX7 RSRC1 CLHC1 ZC3HAV1 C1RL-AS1 MIR545 ZNF23 PRRC1 AC091588.2 PDK2 LARP1B MSMO1 PHLPP1 LINC01629 HNRNPCP6 AC133919.2 MBD1 AQP1 HOXC4 CACFD1 AL023803.3 TIMM29 HAUS1 NDST1
DNAJC25 PPAN SPICE1 FAM162A ENSG00000261190 HDAC11 PIP4P2 CLUH TSPYL1 GPR137 ENSG00000226040 GPR89P METAP2 ANKRD42 SHB LINC02009 SCYL2P1 RPL21P92 NDUFV2 EML4 COL12A1 ENSG00000275674 Z98752.4 GARNL3 ENSG00000258689
ENSG00000231170 ENSG00000270177 AC135371.1 LOC101927608 AC073957.1 GMPR JAGN1 ULBP3 ACRBP ZNF768 MT-TC ST13 STK38L NRAD1 MXRA8 TCP11L2 ENSG00000283412 AC027801.3 POU2F3 ENSG00000272617 EPHB3 CLMB ZNG1A MFNG NOP58
